Organism: Homo sapiens
Source: Harmonizome
Protein domains predicted for gene products based on sequence similarity to known domain signatures

Hepatocyte nuclear factor 1, N-terminal: HMBOX1, HNF1A, HNF1B
Ornithine decarboxylase antizyme: OAZ1, OAZ2, OAZ3
Protein of unknown function DUF4584: EPOP, SKIDA1
Domain of unknown function DUF4061: CCDC28A, CCDC28B
Rab effector MyRIP/Melanophilin: MLPH, MYRIP
Opsin, blue sensitive: OPN1SW
PIN domain: DIS3, FCF1, NOB1, SMG5, SMG6, SWT1
Protein of unknown function DUF2043: UVSSA
Glia maturation factor: GMFB, GMFG
Ferritin: FTH1, FTHL17, FTL, FTMT
Amidase signature domain: FAAH, FAAH2, QRSL1
Anion exchange protein 1: SLC4A1
Protein of unknown function DUF4569: TASL
Protein of unknown function DUF2452: C1orf50
Beta defensin/Neutrophil defensin: DEFA1, DEFA3, DEFA4, DEFA5, DEFA6, DEFB4B
Calpain-12: CAPN12
Domain of unknown function DUF89: DCPH1, PANK4
Bradykinin receptor B2: BDKRB2
Apx/Shrm Domain 1: SHROOM1, SHROOM2, SHROOM3
Secreted phosphoprotein 24: SPP2
Transferrin: LTF, MELTF, TF
Plakophilin-3: PKP3
Protein of unknown function DUF4533: C12orf60, SMCO3
Thrombospondin-1: THBS1
Filamin A/C: FLNA, FLNC
FerIin domain: DYSF, FER1L5, FER1L6, MYOF, OTOF
Toll-like receptor 7: TLR7
Aquaporin 1: AQP1
Peptidase C50, separase: ESPL1
Phosphotransferase KptA/Tpt1: TRPT1

Collection: InterPro Predicted Protein Domain Annotations
